outgrowth
Homo sapiens, Harmonizome dataset Phosphosite Textmining Biological Term Annotations

Set type: biological term
Association: protein-biological term associations by occurrence of biological term in abstracts of publications describing phosphosite on protein
Measurement: association by text-mining

Genes (106):
NF2, HPSE, PAK1, SH2B1, RPS6KB1, DAB1, NDEL1, DPYSL2, MAP1B, PHACTR3, EGFR, NTRK1, RHOA, VANGL2, NFKBIA, CAMK2B, RRN3, TIAM1, IQGAP1, MAP2K1, NGEF, NDE1, GSK3B, RASGRF1, FGFR1,
CDK5R1, PFN2, DCC, RB1, RDX, SPRY2, FYN, SRC, VIM, RPS6, MAPK1, FLRT1, LRRK2, STAT3, SIRT2, ARHGAP33, BASP1, FZD3, PPP1R1B, AMPH, RET, BAD, AXIN1, RAPGEF1, PPP1R12A,
NEUROD1, CDKN1B, DNER, APP, IKBKB, DPYSL3, CDH13, SLITRK1, CDK5, GSK3A, DVL2, EPHA3, ADD2, CDK16, NGFR, POU4F1, BTK, GAP43, L1CAM, DCX, MAP2, MAPK3, CHUK, TRIO, RTN4,
HES1, CREB1, PTPRA, PXN, MAPT, ARHGDIA, ENAH, MAPK8, PSMC5, IGF2BP1, AKT1, PPP1CA, NCAM1, ITGA4, SNAPIN, SPTAN1, PA2G4, MSN, EZR, TIAM2, STAT5B, MARK2, NEUROG2, PAK5, ARHGEF7,
CTNNB1, CAMK2A, NTRK2, CDC42BPA, MAPK14, LMTK1
